# Stenosis of external auditory canal

Organism: Homo sapiens
Source: Enrichr library DisGeNET
Set type: genes associated with a disease
Resource: https://www.disgenet.org

Genes (19):
- B3GLCT (beta 3-glucosyltransferase)
- CPLX1 (complexin 1)
- CTBP1 (C-terminal binding protein 1)
- EDNRA (endothelin receptor type A)
- EYA1 (EYA transcriptional coactivator and phosphatase 1)
- FGFR2 (fibroblast growth factor receptor 2)
- FGFRL1 (fibroblast growth factor receptor like 1)
- GMNN (geminin DNA replication inhibitor)
- LETM1 (leucine zipper and EF-hand containing transmembrane protein 1)
- MECP2 (methyl-CpG binding protein 2)
- NSD2 (nuclear receptor binding SET domain protein 2)
- POR (cytochrome p450 oxidoreductase)
- PORCN (porcupine O-acyltransferase)
- RPL26 (ribosomal protein L26)
- SF3B4 (splicing factor 3b subunit 4)
- SIX1 (SIX homeobox 1)
- SIX5 (SIX homeobox 5)
- SOST (sclerostin)
- TBX15 (T-box transcription factor 15)
